Organism: Homo sapiens
Source: miEAA, GO Annotations indirect mature

microRNAs (82):
hsa-let-7a-5p hsa-let-7e-5p hsa-miR-106b-5p hsa-miR-1208 hsa-miR-1228-3p hsa-miR-124-3p hsa-miR-1244 hsa-miR-125a-3p hsa-miR-125a-5p hsa-miR-125b-5p hsa-miR-1285-3p hsa-miR-193b-3p hsa-miR-1976 hsa-miR-199a-3p hsa-miR-199b-3p hsa-miR-203b-3p hsa-miR-222-5p hsa-miR-3129-5p hsa-miR-3147 hsa-miR-3187-5p hsa-miR-335-5p hsa-miR-345-3p hsa-miR-3606-5p hsa-miR-3614-5p hsa-miR-3663-5p
hsa-miR-3672 hsa-miR-370-3p hsa-miR-378a-5p hsa-miR-3934-5p hsa-miR-4268 hsa-miR-4319 hsa-miR-4425 hsa-miR-4438 hsa-miR-4448 hsa-miR-450b-3p hsa-miR-4635 hsa-miR-4680-5p hsa-miR-4714-3p hsa-miR-4732-3p hsa-miR-4755-3p hsa-miR-4786-5p hsa-miR-484 hsa-miR-503-5p hsa-miR-5089-5p hsa-miR-5189-5p hsa-miR-5193 hsa-miR-5585-3p hsa-miR-5702 hsa-miR-6072 hsa-miR-612
hsa-miR-6131 hsa-miR-619-5p hsa-miR-640 hsa-miR-6500-3p hsa-miR-6504-3p hsa-miR-6513-5p hsa-miR-660-3p hsa-miR-661 hsa-miR-670-5p hsa-miR-6728-5p hsa-miR-6729-3p hsa-miR-6747-3p hsa-miR-6760-3p hsa-miR-6772-3p hsa-miR-6787-3p hsa-miR-6790-3p hsa-miR-6821-3p hsa-miR-6849-3p hsa-miR-6860 hsa-miR-6864-3p hsa-miR-6870-3p hsa-miR-6889-3p hsa-miR-6891-3p hsa-miR-6893-3p hsa-miR-7151-3p
hsa-miR-7158-3p hsa-miR-764 hsa-miR-769-3p hsa-miR-769-5p hsa-miR-936 hsa-miR-937-5p hsa-miR-939-3p

microRNA set: leucine catabolic process (GO:0006552)
